Transcription factor: ZNF567 (zinc finger protein 567)
Species: Homo sapiens
Database: ChEA3 tissue library, urinary
Content: genes co-expressed with the factor in samples of this tissue

Co-expressed genes (300):
ZNF283, ZNF234, ZNF829, ZNF225, MEIOC, ZNF273, ESCO2, ZFP30, ZNF461, ZNF568, ZNF529, FERRY3, ZNF570, ZNF714, GTF2H2, ZNF583, ZNF765, ZNF530, DNAJC24, CEP76, AKAP5, NKAP, SCO1, ZNF215, RP11-586D19.1,
LRRTM4, CHST6, FAM204A, CCDC150, ZNF8, ZNF620, ATCAY, FAAP24, LRRC49, MMS22L, ZNF169, CEP57L1, SVOP, PIGL, ZNF490, ZNF546, ZFP82, ZCCHC8, RP11-111M22.2, CASP16P, HAUS3, ORC6, ZNF793, SGTB, FAM221A,
ELOCP33, SLC26A8, ZNF549, SLC19A4P, SCAI, ZNF230, TERB1, MTBP, FRRS1L, SLC24A4, GPR82, PTGES3L, MTO1, ECT2L, ZNF382, ZNF843, RP11-58E21.1, DFFB, MAPKAPK5, CENPL, ZNF268, TM2D3, PRR19, OR7D2, ZNF674,
AP4S1, TMEM266, CTB-134H23.3, MTPAP, SKA1, ZSCAN12, ZNF556, GTPBP10, FBXO22, P2RX5-TAX1BP3, LINC02210, LRRC37A9P, CEP43, KRT42P, DNAAF1, PCDHA9, ATP6V0A2, RPAIN, RP11-266L9.1, CPSF2, ABHD1, CTC-539A10.7, C12orf43, TCF23, ZBTB8B,
CTRC, ZNF850, ZKSCAN3, CRX, METTL2A, NAA25, NME6, GOSR1, ZNF605, RP11-307A17.2, NUBPL, LRRD1, CCDC27, MOCS3, NPFFR1, RBM22P2, AL354828.1, FAM106A, RP11-570L14.1, ZNF383, SV2C, TCEANC2, OTUD6A, ZNF483, XPNPEP3,
NLRP12, BEND2, RAD1, EFCAB11, TUBD1, DRAXIN, BLOC1S6, CCDC144CP, SMYD4, HELB, RP11-809N15.3, SNIP1, ZNF665, ZRANB3, WDR12, AC025335.1, CA5B, CIMIP5, UBXN2A, OPRD1, MPLKIP, XAGE5, KRTAP9-6, LCTL, BCL2L14,
ZNF70, IZUMO2, ZNF891, KCNA7, DNTTIP2, MRPS17P1, LRTOMT, CDHR4, TMEM239, ATP1B4, PDE12, SLC9A7, DDX55, ZBTB3, RP11-270M14.1, PABIR3, ZNF724, AFG2A, NOS2P3, PAAF1, ZYG11A, RP11-286N22.8, ZNF470, ZNF716, CA6,
DDX18, SLIRP-OT1, TEFM, ME2, NANOGP1, MORN3, RPL29P25, SAG, ZNF345, RP11-77H9.1, AC105339.1, CSPG4P12, ZNF774, C2orf92, PTCD2, ZNF566, TMEM236, IARS2P1, ZC3H14, ACBD7, C5AR2, PRLHR, CCDC73, DAND5, C17orf75,
CTD-2521M24.4, CEACAM8, RP11-624J6.2, NUDCD2, PRSS40A, RAD51D, SLC60A2, RP11-339B9.1, CIBAR1P2, CFAP107, EIF4E, FAM227A, QTRT2, DCDC1, KIR3DX1, RBM28, MEFV, UBE3D, LDHBP1, ZNF639, RP1-34L19.1, CSTL1, CTD-2026D20.3, SEH1L, RP11-566K19.12,
UTP6, ZNF790, MS4A10, HAMP, ZFAND4, GPALPP1, ZNF431, CIDECP1, IHO1, ZFP14, TSLIG3C, ZBTB25, FAM9C, ZNF726, RNF222, TSSC2, BCAS4, FAM74A4, TTC5, RPS6P20, OR51E2, ZNF555, HDIP1, ZNF543, RSPH10B,
CCDC142, DIS3L, XRCC2, CFAP54, KCTD19, DGKE, ASB18, DHODH, HMGB1P8, ZNHIT3, DNAJC5B, CNBD2, CYSLTR1, ZNF329, ZSCAN22, TBC1D27P, TAF8, GFI1B, CD300LG, ZNF584, TRPC5, CHRNB4, WFDC8, RPS6KB1, DDX52,
ORC4, FTO, NEU3, SLC35A3, RP11-226E21.4, MPHOSPH9, SLC27A5, GLB1L3, KNOP1, ADGRD2, ZBTB35, CACNB4, CENPK, NUP42, SCIMP, GTF2IP11, TRAPPC2, TLCD3B, LYRM7, A1BG, C1orf167, ZGRF1, RP11-52B19.10, FBXO48, ZNF557
